Transcription factor: NCOA2 (nuclear receptor coactivator 2)
Species: Homo sapiens
Database: ChEA3 tissue library, innate immunity
Content: genes co-expressed with the factor in samples of this tissue

Co-expressed genes (300):
SP3, LTN1, AGO4, HELZ, SOS2, BLTP1, WDFY3, MLLT10, NSD1, UTRN, TASOR, HIPK1, FRYL, DISC1, BICRAL, MYCBP2, QSER1, USF3, DNAJC13, RNF169, RAB3GAP2, PIKFYVE, MON2, ARFGEF1, GABPA,
ACAP2, WNK1, VPS13C, LATS1, CDK19, MED23, ZFP91, USP34, ZNF106, SF3B1, HERC1, DOCK8, AQR, C2CD5, BIRC6, USP32, KMT2C, DPP8, NEK4, CEP350, NIN, ASXL2, ANKRD17, SP1, LMBRD2,
CCDC88A, TRPS1, MED13L, PRR14L, NCOR1, JMJD1C, TACC1, PBRM1, ZSCAN29, SMARCA2, ZEB2, TMED8, STRN, TRAPPC11, CASP8AP2, PIK3C2A, SNRK, ATP7A, TCF20, ITPRID2, LNPEP, ZC3H11A, SRBD1, NR2C2, CBL,
SETD2, SCAF11, ATG2B, SNX13, AFF1, ANKRD13A, GPATCH8, CRYBG3, DOCK11, TNKS2, NOTCH2, NIPBL, UBR3, ROCK1, BDP1, ERCC6L2, ATM, USP9X, BCLAF1, TAF1, KLF3, ZHX1, PEX1, RAB11FIP2, TUT7,
PPP4R3B, PLCL2, LCORL, VPS13D, UHMK1, RALGAPB, TMEM170B, SBF2, SETX, MFAP3, ZMYM4, UBXN2B, CHD8, ELF1, EDEM3, CNOT1, RALGAPA1, XPO1, MBNL1, TSHZ1, BRWD3, PHF3, ATP10D, MAN1A2, APPL1,
PHF20L1, HOOK3, UBR2, MTR, TMEM184C, TOR1AIP1, PHC3, PAK2, BIVM-ERCC5, BRD10, CHD9, TRAPPC8, TTBK2, ATAD2B, IQGAP1, POLK, PDS5A, ZNF609, APC, NUFIP2, ALMS1, PKN2, SMC5, ZNF148, VPS54,
TOPBP1, TAOK1, ATE1, RNF38, SMG1, WDR44, UBR5, TMF1, PARG, ZBTB44, STAG2, OSBPL9, SKIC3, GCC2, EEA1, APAF1, MANEA, ATXN7, DICER1, PPP1R12A, ZNF484, PCM1, PANK3, CEP192, RLIM,
MYSM1, KDM1B, CLTC, SMCHD1, ARFGEF2, SLF2, PTPRC, ERLIN2, SCAF8, ZNF518A, TRIP12, KLHL5, BBX, IREB2, KDM2A, TRIM44, RIC1, FRS2, IPO8, MAN2A1, RAPGEF6, KDM4A, ZBTB34, RICTOR, FYB1,
AGTPBP1, ZYG11B, ZNF217, PARP8, XPO7, CELF2, TRRAP, EPC2, FGD4, HECTD1, PPIP5K2, CPSF2, MAP3K1, CAPN7, CHD6, SON, TTC17, HECTD4, SPOPL, ROCK2, RBL2, DLG1, CHD1, PHF8, MKLN1,
PHIP, SMARCAD1, PREX1, UBR1, R3HDM2, NBR1, FAM91A1, ZNF281, RPRD2, KDM3B, RGPD8, DIP2B, FAM8A1, SRGAP2C, WDR7, FOXJ3, PAPOLA, ARID1B, RFX7, ASCC3, SYNRG, ANKIB1, SPTLC1, MTPN, MIA3,
UGGT1, WASHC4, SYNJ1, FAM217B, FAN1, FOXN3, SLMAP, GAPVD1, ARHGAP26, SRGAP2D, LPGAT1, ANKFY1, AKAP13, CEP170, CNOT6L, RBM27, SHOC2, ZNF24, MEGF9, SPG11, DCAF17, RANBP2, MACF1, EP300, RANBP6,
ASH1L, INO80D, PTAR1, PRRC2C, DNAJB14, NCOA1, CSDE1, ARHGEF6, PTP4A2, ZNF623, SPTLC2, THUMPD1, PAG1, AHCYL2, ANKS1A, KAT2B, VIRMA, ZNF12, LPP, HEATR5A, YTHDC2, LRRC37A15P, SNX19, USP37, GNAQ
